Organism: Xenopus tropicalis
Source: Gene Ontology annotations
Aspect: cellular component
Evidence codes: IBA biological aspect of ancestor

Genes annotated directly (1):
- ercc3 (excision repair cross-complementation group 3): part of, IBA

GO term: nucleotide-excision repair factor 3 complex
One of several protein complexes involved in nucleotide-excision repair; possesses endodeoxynuclease and DNA helicase activities. In S. cerevisiae, it is composed of Rad2p and the core TFIIH-Ssl2p complex (core TFIIH is composed of Rad3p, Tfb1p, Tfb2p, Ssl1p, Tfb4p and Tfb5p. Note that Ssl2p is also called Rad25p).
Identifier: GO:0000112
Synonyms: NEF3 complex
Parent terms: is a nucleotide-excision repair complex
